# positive regulation of nuclease activity

Organism: Homo sapiens
Source: Harmonizome dataset GO Biological Process Annotations 2015
Set type: biological process

Any process that activates or increases the frequency, rate or extent of nuclease activity, the hydrolysis of ester linkages within nucleic acids. (Gene Ontology, GO_0032075)

Genes (69):
ACADVL, ADD1, ARFGAP1, ASNS, ATF3, ATF4, ATF6, ATP6V0D1, BAK1, BAX, CALR, CCL2, CTDSP2, CUL7, CXCL8, CXXC1, DAB2IP, DCTN1, DDIT3, DDX11, DNAJB11, DNAJB9, DNAJC3, EDEM1, EIF2AK3,
EIF2S1, ERN1, EXTL3, FKBP14, GFPT1, GOSR2, GSK3A, HDGF, HERPUD1, HMGB2, HSP90B1, HSPA5, HYOU1, IGFBP1, KDELR3, KLHDC3, LMNA, MBTPS1, MBTPS2, MYDGF, PARP16, PCNA, PDIA5, PDIA6, PPP2R5B,
PREB, PTPN1, SEC31A, SERP1, SHC1, SRPRA, SRPRB, SSR1, SYVN1, TATDN2, TLN1, TPP1, TSPYL2, VAPB, WFS1, WIPI1, XBP1, YIF1A, ZBTB17

Link: http://amigo.geneontology.org/amigo/term/GO:0032075
